developmental delay with variable cardiac and renal congenital anomalies and dysmorphic facies
Xenopus laevis, Alliance of Genome Resources disease annotations

An autosomal recessive intellectual developmental disorder characterized by congenital anomalies that mainly affect the cardiac and/or renal systems, dysmorphic craniofacial features apparent from birth, and mild to moderate neurodevelopmental delay, usually with hypotonia, delayed walking, impaired intellectual development, and poor speech acquisition, that has material basis in homozygous mutation in the PAN2 gene on chromosome 12q13.

Identifier: DOID:0070712
Synonyms: DEDCRF; DEVELOPMENTAL DELAY WITH VARIABLE CARDIAC AND RENAL CONGENITAL ANOMALIES AND DYSMORPHIC FACIES
Parent terms: is a autosomal recessive intellectual developmental disorder
Evidence codes: IEA electronic annotation

Associated genes (2):
- pan2.L (poly(A) specific ribonuclease subunit PAN2 L homeolog): implicated via orthology, IEA based on PAN2 (Hsa)
- pan2.S (poly(A) specific ribonuclease subunit PAN2 S homeolog): implicated via orthology, IEA based on PAN2 (Hsa)
